# peptidyl-glutamic acid carboxylation

Organism: Homo sapiens
Source: Harmonizome dataset GO Biological Process Annotations 2015
Set type: biological process

The gamma-carboxylation of peptidyl-glutamic acid; catalyzed by the vitamin K dependent gamma-glutamyl carboxylase. (Gene Ontology, GO_0017187)

Genes (12):
- F10 (coagulation factor X)
- PROS1 (protein S)
- F9 (coagulation factor IX)
- GGCX (gamma-glutamyl carboxylase)
- PROZ (protein Z, vitamin K dependent plasma glycoprotein)
- VKORC1L1 (vitamin K epoxide reductase complex subunit 1L1)
- F7 (coagulation factor VII)
- FURIN (furin, paired basic amino acid cleaving enzyme)
- GAS6 (growth arrest specific 6)
- PROC (protein C, inactivator of coagulation factors Va and VIIIa)
- F2 (coagulation factor II, thrombin)
- VKORC1 (vitamin K epoxide reductase complex subunit 1)

Link: http://amigo.geneontology.org/amigo/term/GO:0017187
